PMC8425303-supplementary Figures Tables bbaa435.docx-5-Target CEBPB CEBPB
Homo sapiens, Enrichr library Rummagene transcription factors

Study: PMC8425303
Set type: gene sets mined from supplementary tables of open-access papers
Resource: https://rummagene.com/

Genes (19):
- BCL6 (BCL6 transcription repressor)
- CEBPA (CCAAT enhancer binding protein alpha)
- CEBPD (CCAAT enhancer binding protein delta)
- CEBPE (CCAAT enhancer binding protein epsilon)
- ELK4 (ETS transcription factor ELK4)
- ERG (ETS transcription factor ERG)
- ETV2 (ETS variant transcription factor 2)
- ETV5 (ETS variant transcription factor 5)
- FEZF1 (FEZ family zinc finger 1)
- GABPA (GA binding protein transcription factor subunit alpha)
- HLF (HLF transcription factor, PAR bZIP family member)
- HNF1B (HNF1 homeobox B)
- MEIS2 (Meis homeobox 2)
- MXI1 (MAX interactor 1, dimerization protein)
- SP1 (Sp1 transcription factor)
- SP2 (Sp2 transcription factor)
- TEAD1 (TEA domain transcription factor 1)
- USF2 (upstream transcription factor 2, c-fos interacting)
- ZNF322 (zinc finger protein 322)
